T-cell surface glycoprotein CD8 (CD8)
Therapeutic Target Database, clinical trial target

Gene: CD8A; CD8B
Synonyms: T-lymphocyte differentiation antigen T8/Leu-2; CD8
Function: Identifies cytotoxic/suppressor T-cells that interact with MHC class I bearing targets. CD8 is thought to play a role in the process of T-cell mediated killing. CD8 alpha chains binds to class I MHC molecules alpha-3 domains.

Drugs by highest clinical status
Phase 2: Fluoropeptide vaccine
Phase 1/2: Anti-VEGFR2 CD8 cell therapy (modulator)
Phase 1: LIPO-4
